# cytokinesis: decreased (tunicamycin)

Organism: Saccharomyces cerevisiae S288C
Source: Saccharomyces Genome Database phenotype annotations

Genes whose perturbation gives this phenotype (1):
- PTC1 (type 2C protein phosphatase PTC1): null, classical genetics, increased appearance of multibudded cells resulting from a defect in cell separation after treatment PMID:37042757

Parent terms: is a cytokinesis: decreased
